# doxorubicin transport

Organism: Bos taurus
Source: Gene Ontology annotations
Aspect: biological process
Evidence codes: IEA electronic annotation

The directed movement of a doxorubicin into, out of or within a cell, or between cells, by means of some agent such as a transporter or pore.

Genes annotated directly (1):
- RALBP1 (ralA binding protein 1): involved in, IEA

Identifier: GO:1900753
Synonyms: (1S,3S)-3,5,12-trihydroxy-3-(hydroxyacetyl)-10-methoxy-6,11-dioxo-1,2,3,4,6,11-hexahydrotetracen-1-yl 3-amino-2,3,6-trideoxy-alpha-L-lyxo-hexopyranoside transport
Parent terms: is a organic hydroxy compound transport; is a nitrogen compound transport; is a glycoside transport
